Organism: Nakaseomyces glabratus CBS 138
Source: Gene Ontology annotations
Aspect: biological process
Evidence codes: IEA electronic annotation

Genes annotated directly (2):
- CAGL0F00671g: acts upstream of or within, IEA
- CAGL0C02453g: acts upstream of or within, IEA

GO term: protein localization to cell cortex of cell tip
A process in which a protein is transported to, or maintained in, the cell cortex of the cell tip.
Identifier: GO:1990896
Parent terms: is a protein localization to cell cortex; is a protein localization to cell tip
